microRNA set: negative regulation of gene silencing by miRNA
Species: Homo sapiens
Database: miEAA, miRPathDB GO Biological process mature

microRNAs (7):
hsa-miR-130a-3p, hsa-miR-145-5p, hsa-miR-146a-5p, hsa-miR-29b-3p, hsa-miR-34a-3p, hsa-miR-663a, hsa-miR-9-5p
